Organism: Saccharomyces cerevisiae S288C
Source: Alliance of Genome Resources disease annotations
Evidence codes: IEA electronic annotation; IMP mutant phenotype; ISS sequence or structural similarity

Associated genes (7):
- RAD3 (TFIIH/NER complex ATP-dependent 5'-3' DNA helicase subunit RAD3): implicated, IMP PMID:25500814; ISS based on ERCC2 (Hsa) PMID:25500814 | implicated via orthology, IEA based on Xpd (Dme)
- RPO21 (DNA-directed RNA polymerase II core subunit RPO21): implicated, IMP PMID:32142654; ISS based on POLR2A (Hsa) PMID:32142654
- RAD2 (ssDNA endodeoxyribonuclease RAD2): implicated, IMP PMID:24326185; ISS based on ERCC5 (Hsa) PMID:24326185
- SSL2 (TFIIH/NER complex ATPase/helicase subunit SSL2): implicated, IMP PMID:8202161; ISS based on ERCC3 (Hsa) PMID:8202161 | implicated via orthology, IEA based on hay (Dme)
- RAD28 (Rad28p): implicated via orthology, IEA based on ERCC8 (Hsa), Ercc8 (Mmu), csa-1 (Cel)
- RAD26 (DNA-dependent ATPase RAD26): implicated via orthology, IEA based on ERCC6 (Hsa), Ercc6 (Mmu), csb-1 (Cel)
- RAD1 (ssDNA endodeoxyribonuclease RAD1): implicated via orthology, IEA based on xpf-1 (Cel)

Further genes annotated to more specific terms (1):
- RAD10 (DNA repair protein RAD10)

Disease: Cockayne syndrome
A syndrome that is characterized by an abnormally small head size (microcephaly), a failure to gain weight and grow at the expected rate (failure to thrive) leading to very short stature, and delayed development.
Identifier: DOID:2962
Synonyms: Cockayne's syndrome; Dwarfism-Retinal Atrophy-Deafness Syndrome; Neill-Dingwall syndrome; Progeria Like Syndrome; Progeria-Like Syndromes; progeroid nanism
Parent terms: is a autosomal recessive disease; is a syndrome; is a Nervous System Heredodegenerative Disorders; is a Multiple Abnormalities; is a Dwarfism
Child terms with annotated genes: XFE progeroid syndrome (2); Cockayne syndrome A (1); Cockayne syndrome B (1); cerebrooculofacioskeletal syndrome (4)
